Transcription factor: HES1 (hes family bHLH transcription factor 1)
Species: Homo sapiens
Database: ChEA3 tissue library, lung
Content: genes co-expressed with the factor in samples of this tissue

Co-expressed genes (300):
NRARP, KRT78, CTTN, SLC39A1, ZNF687, CGN, FOXA1, IRF2BPL, LRP5, PLXNB2, ENSA, ALK, SOWAHB, EPN3, HES5, SEMA3F, VPS72, TARS2, MIDN, ECI1, ILF2, MRPL9, JTB, ZNF628, SRP54,
PIP5K1A, BP-2171C21.6, PI4KB, BAZ1A, SPRR2F, TRAF4, CUEDC1, UBALD2, PSMD4, PGLYRP4, TNRC18, SNX6, BP-2171C21.5, MARK2, PSMB4, PPFIA1, TUFT1, SACK1H, NCOR2, BMF, CDC42BPG, CERS2, DENND4B, CYP1A1, BUB1B-PAK6,
IVL, ILDR1, CRTC2, MFSD6L, RHOV, GDF15, BRMS1L, PSMA6, PRKD1, RIPK4, SF3B4, FAM177A1, S100A16, EDC3, B3GNT3, RAB40C, TTC9, MBIP, CDX2, BCL9L, SDC1, PRMT2IP, TELO2, NTHL1, PRORP,
LTBP3, TJP3, S100A14, PAQR4, KISS1R, PANX2, UBALD1, AC009065.1, TMPRSS13, EAPP, SGPP2, PCDHB17P, SAPCD2, CANT1, RP11-496I2.7, AGRN, BCR, PRSS22, IER3, RP13-766D20.1, SNX27, TMEM238, HOXC10, EFNA2, RHBDL1,
MCIDAS, BSPRY, CCND1, MMP15, SPINT1, MEX3D, CLDN7, PICK1, FBRSL1, PKMYT1, SPINT2, NPW, OAT, TDRKH, FUT3, TPRN, TNFAIP2, RBBP8NL, S100A13, RP11-757F18.3, PCDHB3, RNF31, MUC2, EEF1A2, RAB19,
BBC3, NHSL3, SETDB1, TFAP2A, INTS3, CH507-9B2.1, PCDHA12, MYH9, RNF223, HECTD1, CAPN1, RNF44, TPCN2, NKX2-3, FADD, CNNM4, KHSRP, LYSMD1, EPS8L2, NKX2-8, LRRC45, ARHGEF16, TBC1D3, PCNX3, TMEM278,
HOXA3, SHISA8, TACSTD2, REEP6, TRAF7, GATAD2B, NFKBIA, IER5L, MUC20, GNAT1, CDC50B, MROH6, PTPRH, ALYREF, NR2F6, INTS1, LAMA5, SCNN1A, CLDN4, DLX4, RPRM, SHB, PPL, GIPC1, ID1,
TTLL12, CMTM8, ZNF205, PCSK4, RNF224, NKX2-1, CTB-60B18.23, AKAP1, CDH24, ITPRIPL2, HES4, WDR90, RABL6, TK1, LHX5, AMN, BPIFA2, DUS1L, CHMP4B, WWC1, AP1M2, GOLPH3L, GSC, RAVER1, ARHGAP5,
PCDH20, KLF16, TBL3, ARNT, SCNM1, ST14, LRP10, MISP, BAIAP2L1, TMEM52, GREP1, YTHDF1, TNFRSF21, PAK6, RAI1, KDF1, RP11-565P22.6, CBARP, HNRNPA0, CDC42SE1, PGLYRP3, PAX9, CHERP, AC012501.3, SNAPIN,
TLE3, SAV1, TMEM184B, C8orf82, FBXL19, TLNRD1, PKP3, LMTK3, MEIS3P1, CORO1B, WNT7B, LSR, PTGES, SLC2A4RG, PIGQ, MRPL38, GSTP1, SSH3, JUP, RP1-4G17.5, ABTB2, LFNG, TMEM250, SF3A2, DOK7,
BCL9, SPNS2, CAMSAP3, DDX54, ANTKMT, CACNA1H, STK11, KREMEN2, TJP2, GALNT12, SPOUT1, STARD10, CLPTM1L, ARHGEF19, PPP2R3C, ZSWIM5, DTD2, ZFPM1, MYADML2, ARHGAP8, ENTPD2, DROSHA, NAT2, BCL2L12, SLC34A3,
SCRIB, ELF3, FOXG1, C2CD4D, PTBP1, LRRIQ4, LINGO4, CALY, FGF19, GRHL2, TM7SF2, PRPF6, CAPN15, FOXO6, SLC25A10, ZNF787, RALGAPA1, GOLPH3, LHX6, PRRG2, TPBG, PRSS42P, AC011513.3, MUC20P1, CDC45
